Relations of Homo sapiens MRGPRF in curated interaction databases, through Pathway Commons

MRGPRF interacts with TRIM67 (BioGRID) [PMID 36215168].